CD8+ T-Cell Response in Celiac Disease
Homo sapiens, Enrichr library Elsevier Pathway Collection

Set type: genes taking part in a curated pathway
Resource: http://www.transgene.ru/disease-pathways/

Genes (63):
RAF1, LCP2, BAIAP2, PAK1, RELB, LAT, HCST, VAV1, MAP3K7, FCER1G, NFKBIA, MAPK3, MICA, NFKB2, MAP2K2, GZMB, RELA, SOS1, SYK, ITGAL, IL2RA, PLCG1, STAT5A, IL2RG, IL2RB,
PRKCQ, CDC42, GZMA, FCGR3A, MAP2K1, IL2, CD48, PRF1, WASF2, INPP5D, ICAM1, IFNG, GRB2, NFATC2, NFKB1, RAC1, JUN, CD247, CD244, JAK1, ITPR1, ULBP1, NCR3, ITGB2, ICAM2,
MAPK1, KLRK1, CBL, FASLG, MICB, FYN, REL, FOS, TLN1, JAK3, IL15, VCL, ZAP70
